Phenotype: chemical compound accumulation: decreased (L-tryptophan)
Species: Saccharomyces cerevisiae S288C
Database: Saccharomyces Genome Database phenotype annotations
Parent terms: is a chemical compound accumulation: decreased

Genes whose perturbation gives this phenotype (1):
- TAT2 (aromatic amino acid transmembrane transporter TAT2): null, classical genetics PMID:7523855
